Organism: Homo sapiens
Source: Gene Ontology annotations
Aspect: molecular function
Evidence codes: IBA biological aspect of ancestor; IDA direct assay; IEA electronic annotation; IMP mutant phenotype; TAS traceable author statement

Genes annotated directly (14):
- HR (HR lysine demethylase and nuclear receptor corepressor): enables, IEA; IBA
- JMJD1C (jumonji domain containing 1C): enables, IMP PMID:32034158; TAS; IEA; IBA
- KDM1A (lysine demethylase 1A): enables, IDA PMID:16079795; IDA PMID:20228790; TAS
- KDM3A (lysine demethylase 3A): enables, IMP PMID:28262558; IEA; IBA
- KDM3B (lysine demethylase 3B): enables, IEA; IBA
- KDM4A (lysine demethylase 4A): enables, IBA; IEA
- KDM4B (lysine demethylase 4B): enables, IMP PMID:28262558; TAS; IBA
- KDM4C (lysine demethylase 4C): enables, IDA PMID:18066052; IMP PMID:28262558; IBA; IEA
- KDM4D (lysine demethylase 4D): enables, IDA PMID:25124442; IBA; IEA
- KDM4E (lysine demethylase 4E): enables, IBA
- KDM4F (lysine demethylase 4F (putative)): enables, IBA
- KDM7A (lysine demethylase 7A): enables, IDA PMID:20194436; IDA PMID:20622853; IBA; IEA
- PHF2 (PHD finger protein 2): enables, IDA PMID:21532585; IBA; IEA
- PHF8 (PHD finger protein 8): enables, IDA PMID:20208542; IDA PMID:20346720; IDA PMID:20622853; IDA PMID:20622854; 2 more

Complexes and other annotated entities (1):
- PHF2-ARID5B histone lysine demethylase complex: enables, IDA PMID:21532585

GO term: histone H3K9 demethylase activity
Catalysis of the removal of a methyl group from a modified lysine residue at position 9 of the histone H3 protein.
Identifier: GO:0032454
Synonyms: histone demethylase activity (H3-K9 specific); histone H3-K49 demethylase activity; histone H3-methyl-lysine-9 demethylase activity
Parent terms: is a histone H3 demethylase activity
Child terms with annotated genes: histone H3K9me/H3K9me2 demethylase activity (6); histone H3K9me2/H3K9me3 demethylase activity (7)
